Glycogenosis, Type IA. Von Gierke Disease
Homo sapiens, PathWhiz, Enrichment Map gene sets

Identifier: PW121901

Genes (18):
- SLC25A18 (solute carrier family 25 member 18)
- SLC2A13 (solute carrier family 2 member 13)
- HK1 (hexokinase 1)
- PGAM1 (phosphoglycerate mutase 1)
- ALDOB (aldolase, fructose-bisphosphate B)
- GPI (glucose-6-phosphate isomerase)
- ENO1 (enolase 1)
- PANK4 (pantothenate kinase 4 (inactive))
- GAPDHS (glyceraldehyde-3-phosphate dehydrogenase, spermatogenic)
- G6PC3 (glucose-6-phosphatase catalytic subunit 3)
- PCK2 (phosphoenolpyruvate carboxykinase 2, mitochondrial)
- FBP2 (fructose-bisphosphatase 2)
- CAD (carbamoyl-phosphate synthetase 2, aspartate transcarbamylase, and dihydroorotase)
- MPC1 (mitochondrial pyruvate carrier 1)
- TPI1 (triosephosphate isomerase 1)
- GALM (galactose mutarotase)
- MDH2 (malate dehydrogenase 2)
- BPGM (bisphosphoglycerate mutase)
